Organism: Xenopus tropicalis
Source: Gene Ontology annotations
Aspect: biological process
Evidence codes: IBA biological aspect of ancestor; IEA electronic annotation

Genes annotated directly (1):
- dut (deoxyuridine triphosphatase): acts upstream of or within, IEA | involved in, IBA

GO term: dUTP catabolic process
The chemical reactions and pathways resulting in the breakdown of dUTP, deoxyuridine (5'-)triphosphate.
Identifier: GO:0046081
Synonyms: dUTP breakdown; dUTP catabolism; dUTP degradation
Parent terms: is a deoxyribonucleoside triphosphate catabolic process; is a pyrimidine deoxyribonucleoside triphosphate catabolic process; is a pyrimidine deoxyribonucleotide catabolic process; is a dUTP metabolic process
